Immune cell, Heart
Mus musculus, CellMarker 2.0

Cell Ontology: CL:0000738
Papers: Novel technique for the simultaneous isolation of cardiac fibroblasts and epicardial stromal cells from the infarcted murine heart. Cardiovascular research 2019 (PMID 31504244) | Single-cell transcriptomics defines heterogeneity of epicardial cells and fibroblasts within the infarcted murine heart. eLife 2021 (PMID 34152268)
Tissue: Heart
Condition: normal

Marker genes (4):
- Cd3d (CD3 antigen, delta polypeptide): experiment (PMID 34152268)
- Fcgr1 (Fc receptor, IgG, high affinity I): experiment (PMID 34152268)
- Itgam (integrin alpha M): experiment (PMID 34152268)
- Ptprc (protein tyrosine phosphatase receptor type C): experiment (PMID 34152268)
